# autosomal dominant distal hereditary motor neuronopathy 10

Organism: Rattus norvegicus
Source: Rat Genome Database disease ontology annotations
Evidence codes: ISO sequence orthology

An autosomal dominant distal hereditary motor neuronopathy that is characterized clinically by length-dependent motor neuropathy primarily affecting the lower limbs and that has material basis in heterozygous mutation in the EMILIN1 gene on chromosome 2p23.

Genes annotated directly (1):
- Emilin1 (elastin microfibril interfacer 1): ISO from OMIM; ISO from ClinVar PMID:25741868

Identifier: DOID:0081399
Synonyms: DHMN10; Distal Hereditary Motor Neuronopathy Type 10; distal hereditary motor neuronopathy type X; distal hereditary motor neuropathy 10; distal hereditary motor neuropathy type X; EMILIN-1-RELATED DISEASE
Parent terms: is a autosomal dominant distal hereditary motor neuronopathy
